cellular response to metal ion
Candida albicans SC5314, Gene Ontology annotations

Any process that results in a change in state or activity of a cell (in terms of movement, secretion, enzyme production, gene expression, etc.) as a result of a metal ion stimulus.

Identifier: GO:0071248
Synonyms: cellular response to metal
Parent terms: is a response to metal ion; is a cellular response to chemical stimulus
Child terms with annotated genes: cellular response to cadmium ion (9); cellular response to calcium ion (4); cellular response to copper ion (22); cellular response to iron ion (5); cellular response to lithium ion (17)
Aspect: biological process
Evidence codes: IEA electronic annotation; IMP mutant phenotype

Genes annotated directly (3):
- CCS1 (copper chaperone): acts upstream of or within, IEA
- PEP7 (Pep7p): acts upstream of or within, IMP PMID:17005990
- CAALFM_C503480CA (uncharacterized protein): acts upstream of or within, IMP PMID:22438810

Further genes annotated to more specific terms (53):
- INP52
- CAP1 (DNA-binding transcription factor)
- HAP5 (Hap5p)
- RIM9 (Rim9p)
- PHR1 (Phr1p)
- FET33 (putative oxidoreductase)
- INP54
- CMP1 (calcineurin catalytic subunit A)
- HOG1 (mitogen-activated protein kinase)
- SSK2 (mitogen-activated protein kinase kinase kinase)
- VPS4 (AAA family ATPase)
- FET34 (ferroxidase)
- NDT80 (transcription factor)
- KER1
- RIM101 (alkaline-responsive transcriptional regulator)
- CRZ1 (DNA-binding transcription factor)
- SEF2 (Sef2p)
- HAP31 (Hap31p)
- AOX1 (Aox1p)
- SOD2 (superoxide dismutase)
- CPH2 (Cph2p)
- MVB12 (Mvb12p)
- CUP2 (Cup2p)
- VPS20 (ESCRT-III subunit protein)
- RIM21 (Rim21p)
- SUR7 (Sur7p)
- ISW2 (DNA translocase)
- VPS28 (ESCRT-I subunit protein)
- VPS36 (ESCRT-II subunit protein)
- RIM20 (Rim20p)
- DOA4 (ubiquitin-specific protease)
- SKO1 (Sko1p)
- TCO89 (Tco89p)
- GZF3 (Gzf3p)
- BRO1 (Bro1p)
- SNF7 (ESCRT-III subunit protein)
- HAP2 (Hap2p)
- SFU1 (Sfu1p)
- GSH2 (glutathione synthase)
- AOX2 (Aox2p)
- CAALFM_C102720WA (uncharacterized protein)
- ADE12 (adenylosuccinate synthase)
- PTC5 (type 2C protein phosphatase)
- CRZ2 (Crz2p)
- INP51 (phosphoinositide 5-phosphatase)
- PHO4 (phosphate-sensing transcription factor)
- TUP1 (chromatin-silencing transcriptional regulator)
- CIP1 (Cip1p)
- ZCF31 (Zcf31p)
- CMK2 (calmodulin-dependent protein kinase)
- VPS22 (ESCRT-II subunit protein)
- YCF1 (ATP-binding cassette glutathione S-conjugate transporter)
- ZRC1
